# DUXA (double homeobox A)

Organism: Homo sapiens
Source: ChEA3 tissue library, adipose
Content: genes co-expressed with the factor in samples of this tissue

Co-expressed genes (300):
FSD2, TMPRSS11A, CCDC74BP1, IFNA5, CTD-2353N24.1, PHOX2A, CACYBPP1, CTC-571O20.1, RP11-345J4.3, SUMO2P6, MARK3P1, FCF1P3, RP11-59H7.1, RP11-422P24.9, SPACA1, IPMKP1, RP11-17E4.1, RP1-203P18.1, RP11-346C16.2, RP11-560B16.5, PTPN2P1, AC011406.2, CTC-311G1.1, RPEP3, CBX3P1,
RPL7P52, YRDCP1, RP11-270F18.2, RP11-584P21.4, RPL7P39, PRELID3BP4, POM121L14P, RP11-347C12.3, RP11-885L14.1, CTD-2110K23.1, HSFY1, GRK7, RP11-172F4.2, PGAM1P5, NPM1P32, RP11-514O12.4, C19orf48P, BTBD17, GSTA9P, HSF5, FTLP1, RP4-566D2.1, RP11-646I19.1, BANF1P3, RP11-263K19.8,
RP11-11M20.2, RP11-476C8.2, ELOA3BP, KCNG3, RP11-504P24.5, RPL17P33, OSTCP8, RBM43P1, MTND4LP30, RP11-20I23.3, PGAM1P11, RPS7P5, AC079922.2, RP11-47G11.2, GLYATL1P1, RP11-249L21.4, CAGE1, AC007229.3, TMPRSS11D, HNRNPA1P73, RP11-468E2.6, RBM22P4, MS4A5, RP11-687F6.4, NPM1P34,
ARTN, OXGR1, RP11-473O4.1, GAPDHP76, RP4-687K1.2, HSPD1P16, CA15P1, RP11-378J18.6, DDX55P1, DKC1, RP11-460G11.2, RP11-624D20.1, RP11-803B1.2, AC138645.2, DUTP1, CTD-2522E6.4, RP11-296P7.4, RP11-270C12.3, RP11-20O24.1, RP11-182I10.1, SAPCD2P3, EIF2S2P5, TRO, SETP4, RETN,
LRRC18, AC008280.3, KRT36, ZG16, RP13-128O4.3, RP11-209A2.1, MTND1P11, RP11-302B13.5, RPL15P20, UBE2V1P2, PGBP, RP11-292B8.2, RP11-468O2.1, RP11-390P2.2, TMEM45B, NBPF17P, PMS2P11, LCN1P1, RP11-10L12.2, SMURF2, RPS24P8, ARHGAP42P5, ASCL5, RP11-874G11.1, RP11-225N10.3,
MRPL37P1, PPP1R27, RP4-633I8.3, RP11-295B17.6, H3C9P, RP11-384B12.3, RPL21, AC068044.1, COX6CP1, RP11-315D13.1, PSG10P, CSKMT, RAD17P2, MKRN2OS, TMEM74, ASIP, RPL23AP23, CTD-2192J16.20, KHDC1, NANOGNB, NIP7P3, AC073551.1, PGPEP1L, IFITM9P, RPS2P4,
RP11-449H3.1, RP11-80I15.1, HNRNPA1P15, RPL7P36, RP11-564A8.4, RP11-618P17.4, CTC-325H20.7, NLRP8, BNIP3P40, ADAM21P1, EFCAB8, TMPRSS15, GDI2P2, AC124914.3, METTL21AP1, RP11-570G20.1, EIF4A2P4, QRSL1P3, RP11-766H1.1, RWDD4P1, TM4SF19-DYNLT2B, RPL23A, ZNF638, RANBP1, EGLN3P1,
MTND5P14, CTD-2207O23.12, KLHL2P1, ZSCAN4, GCNT7, ELAVL4, ZNF322P1, ZNF355P, SAMD11P1, INSL3, SEC13P1, RP11-357G3.1, AC136289.1, TEX11, ELOA2, USP9YP3, RBMX, SLCO5A1, GNAQP1, ABCG5, NPM1P33, DMBT1L1, NPM1P14, SLC36A3, HOATZ,
RP4-597J3.1, RPL7P41, CDCA4P4, CSNK1A1P1, RP11-834C11.12, FTH1P1, GNL3LP1, OR51F2, CTD-2550O8.5, GAPDHP68, RP1-199J3.5, RAD21L1, XXBAC-BPG32J3.22, SUGT1P2, ADARB2, SAXO1, RP11-95J11.1, CH17-8C20.5, RPL15P18, TAS2R5, EEF1B2P1, AL645728.1, FLT3, SLC46A2, APOC4,
GAPDHP72, RP11-36C20.1, RP11-361M10.3, RP4-635A23.3, SBK3, RP11-2I17.1, PHKA1P1, AL034550.1, SLC5A10, ZNF90P1, RPSAP6, TEX101, BLTP3A, CTC-359D24.3, GS1-165B14.2, PDSS1P1, SPATA21, TMEM107, AC108925.1, RPL17-C18orf32, PTCHD3P3, ZNF969P, PIPOX, RP11-668G10.2, RPS3P2,
SCN10A, GPR141, GDF7, STARD6, CHRNA3, RPL13, GAPDHP61, ST18, ASB18, RGS13, BPI, RP11-290L1.4, WFDC8, AD000671.6, RPL3, MTMR8, RP11-420A21.1, RPS20P33, SPATC1, PRORY, LMNTD1, SDS, ATP8A2P2, PHACTR2P1, RP11-613M10.9,
TAF1D, SYT9, SLC2A3P2, RP11-383G6.4, LRRTM4, AC006033.22, RP11-74D7.1, RNASEK-C17orf49, NOP58, RP11-648O15.1, CYP2W1, KCNA6, RP11-298A10.2, GTF2IRD1P1, AC087163.2, NUDT10, RP11-90O23.1, BMP8B, EEF1A1P4, RP3-340B19.5, TBC1D26, POM121B, BIN2P1, NOTO, RNF217
